Gene list: mammary epithelial cell line
Species: Homo sapiens
Database: Harmonizome dataset TISSUES Text-mining Tissue Protein Expression Evidence Scores
Set type: tissue
Association: protein-tissue associations from automated text-mining of biomedical literature
Measurement: association by text-mining

Genes (659):
CSN2 ERBB2 SACK1B TP53 CDH1 HRAS ZC3HAV1L ESR1 CCN6 SIPA1L1 CDKN2A TGFB1 AKT1 EGFR ZNF217 CCND1 AREG BRCA1 CDKN1A SACK1C SACK1E ERBB3 SACK1D MMP12 TERT
INS CCN5 TRIM16 ZEB1 CYP1B1 SDC1 SMAD2 CDK2 GPN3 CDK4 TAS2R20 CDH2 CSN1S1 TWIST1 CD44 IGF1 FN1 FBXL14 PTGS2 HOXA1 SMYD4 FBXO22 PRLR TAFA4 PLAU
PRL ZHX2 CD24 IQGAP1 SMAD4 ZNFX1 PTK6 ELF3 PIK3CA SULT1E1 SRC SEPTIN9 MFGE8 UQCRC2 RARS1 TGFBR1 KIF14 SACK1A IGFBP3 WNT1 GALNT17 ZNF703 TCIM DUSP3 METTL9
TJP1 ST14 RAC3 GPR161 RAC1 H2AX CUL4A RCN2 CCN4 MMP9 PCNT MMP2 POLD3 CCNB1 CDC25A AKR1C1 CHKA CDK6 EIF3E UBE3A PRG1 IER3 BMI1 CYP1A1 ERBB4
MUC1 TAS2R10 RBP1 BIRC5 SERPINB1 DAB2 PTEN GAB2 LSM1 CAPN11 WNT7B PRKN LALBA ISLR SMAD3 HGF SRSF6 SGK1 EPB41L5 SEPTIN11 PGR TLK2 MTOR OSM LTBP4
JAK2 GRB2 PHF3 FGF3 STAT3 CASP3 CDK1 NOTCH4 MCM7 BAX CRABP2 GJB2 JUN MDM2 GMNN FASN HGFAC ESRP2 FGF2 AHR MTG1 TCN1 BIRC3 VRK1 SFRP1
COX7C CASP8 FGFR2 SULT1C4 TGFBR2 SNIP1 CEBPD TINF2 CCNE1 ATP1A1-AS1 HNMT NME1-NME2 EIF4E RBFOX2 MET RPL29 SEPTIN5 LTF TTK GJA1 ARSB SNX9 LAMTOR3 SERTAD3 CALML5
TNFSF10 CDKN1C GAB1 CDC25C RHOB MICU1 TPK1 RTKN IGFBP7 AKR1C2 CDC7 CCNA1 ZEB2 SREBF1 ARHGAP31 PLG WNT5A PARP1 LRPAP1 FGFBP2 PTPA TMX2 FOXC2 EZH2 TFG
NME2 GADD45A EPHA2 DDIT4L NOG PSMA5 GSN TOPORS AKIP1 CCN2 CEBPB REST PTHLH TSC22D1 CHFR CUL1 FGF1 XDH EPSTI1 CHMP1A CENPF TSPAN2 HNF4A CCNH RPL27
SPINT1 PXN RALA BAP1 ING1 NDRG1 P4HA2 ITGB8 CENPH RAB11FIP1 FOSL1 ZNF146 H3-7 CSF2RB ITGB6 MCM2 FOXP2 H3-3B H3-3A PLK1 SKIL FABP3 CDKN1B SERPINE1 PAWR
EIF3A ATM BRCA2 SMARCD3 PES1 BCL2L11 IFNA13 TADA3 IRF1 SELENOS ADGRG2 BARD1 MMP7 RAP1GAP ITGB7 AKR1B10 TAB1 ETS1 RSPO3 OSMR CHKB MCRS1 CTNNAL1 CDC42 EHF
SRGAP2 PIAS1 BBS9 ANXA5 NRARP FGF7 SEC62 STAT1 RFLNB LOXL2 EEF1B2 STAT5A SDHB MCRIP2 BRAP TAFA1 PFDN4 FOS MYC BCAS1 ATP5PO PKN1 ESR2 SQSTM1 CALM3
CALM2 ABI3 CREBBP CALM1 TDH CEP55 NDUFS3 PLEKHG5 MGAT4B NR3C1 DHRS4 CASP7 EEF1A1P6 DAXX RARB SMG1 DES WNT6 TRIM22 MAD2L1P1 COL12A1 ZNF143 SUZ12 FGFR1 CASP9
TGFB3 PYGO2 KRT14 SOD2 DDX3X MIR130B KHDRBS1 TGFB2 HBEGF SPP1 ITPKA FOXC1 LCTL INSR CHEK1 RB1 TF MAPK3 ARHGAP35 TAS2R38 EPCAM SNAI2 INPP4B EMP3 CSK
STN1 GRHL2 ITGB4 SKP2 CDC6 GLB1 SOX4 TNFRSF10D MMP14 UIMC1 STX8 VDR SULT2B1 CBX7 KRT18 HOXB7 TNFRSF10C FGFR4 CAV1 ALDH3A1 ACVR1 SOCS6 CLSPN SMAD7 EMSY
MAD2L1 PCNA TNC STAT5B KLF4 CARD17P AKAP4 BAG4 CD177 SORBS2 AJUBA SLC6A14 CDC45 LRP1B MT1H KLF8 MAGEA12 MAGED1 ARHGAP5 KRT19 NUP88 PRDM1 ST8SIA1 EEF1A1 FAT4
RIN1 BIRC2 NUMA1 COL8A1 CHST11 PTPN11 RPA2 TNS1 SRGAP3 XRCC6 RHOU S100A7 CTSD ADAM12 SNAI1 ESRP1 PRKAR2B SLC6A20 ID2 RPL19 CYP2S1 BMPR2 SRRM1 KAT5 GPRC5A
ACVR2A VEGFA CUBN DNMT1 MNDA WNT9A WEE1 FOXQ1 RBPJ WASH6P GJB5 ARSH ACACA EPB41 IRX2 FAM3C MAP4 KAT7 ETS2 PHB1 BCL2L2 GPER1 IGFBP5 FAIM2 MAP1LC3B
LTBP3 LTBP2 YES1 STX6 GREM1 RASD1 UNC13B PCBP2 MMP10 SENP1 EPOR CDK7 PPP2CA DVL1 RARG SLC30A1 BMP1 MAP2K3 VAMP3 EPHB4 SUMO1 CYFIP2 NDUFAB1 PTH1R AKR1C3
MGAT3 SRD5A1 ITGB5 COL4A2 CDIPT PRDX2 CPEB2 OSR2 GPR4 RUNX3 IKBKE GALNS HSD3B2 GPR68 SOCS1 FRS2 HMGA2 AKR1B1 PTK2 PPP6C PPP5C PPP3CC S100A6 PPP2CB TRAF2
NCOA2 CTNND1 PPEF1 ITGA1 PPP1CB TXNIP TBX18 CNTN5 SNAP23 PARVA PPP3CB PPP1CC CASP4 DEK E2F5 GTF2I EIF2S1 PPP3CA TXN2 MTA1 TACSTD2 SATB1 IDS PPP4C SRD5A2
PPP1CA SKI BMP5 CAMK2B ZFYVE9 LIG1 ZYX CCN1 LPAR2 AK6 FEN1 CIB1 MAPK14 MDH2 PTTG1 HTRA1 MDH1 PARD6A SLC25A16 CYP27B1 PRDX6 SDC2 AKT2 CTSS PRDX1
ARHGAP1 ACKR5 CDH11 ACVR1B NMU VCP SP1 FSCN3 LRRK2 RELA FSCN2 FDFT1 KCNA2 STS KEAP1 P2RY2 TNFSF11 CISH ARSA SUGP1 ALCAM RAD17 TRAF3 EGLN1 MAN2C1
ITPR3 MIR221 KCNA5 YBX1 TCN2 SERPINB5 SULT1A2 ITGB1 MYL6 SMAD5 DIAPH3 EGR1 FERMT1 KCNA1 LYPLA1 CASP2 EBF2 WNT16 RFC3 AHNAK TIMP1 SCNN1A TRIM27 CR1 PKD1P6
RXRB HEY1 SPRR1B CAMK2G POT1 PCDH10 AK5 USP2 ROCK1 DLL3 SKP1 RAC2 TFAP2C PRKD1 SLC19A2 CXCL11 MIRLET7C VCL PLA2R1 FXYD3 EPHB2 ECT2 INCENP MIR10A S100A8
MMP25 FZD10 MGAT5 DGKZ MAML1 SMURF2 MMP13 CTSC BMP4 ID1 PADI2 PLEKHB1 HAS2 DLX4 CAV2 TXN PAK1 BMPR1A RASA1 CEL RAPH1 TLN1 HPRT1 FGFBP1 FAP
MIR27B RDH5 FZD9 NEK2 MIR93 MAPT CRK CAPN2 WNT8B
